Organism: Sus scrofa
Source: Gene Ontology annotations
Aspect: biological process
Evidence codes: IEA electronic annotation

Genes annotated directly (3):
- SLC18A1 (solute carrier family 18 member A1): involved in, IEA
- SLC18A2 (solute carrier family 18 member A2): involved in, IEA
- SLC22A3 (solute carrier family 22 member 3): involved in, IEA

Further genes annotated to more specific terms (101):
- SCARB1 (scavenger receptor class B member 1)
- ABCC2 (ATP binding cassette subfamily C member 2)
- SLC51A (solute carrier family 51 member A)
- STX12 (syntaxin 12)
- APOA1 (apolipoprotein A1)
- ABCG4 (ATP binding cassette subfamily G member 4)
- ABCB11 (ATP binding cassette subfamily B member 11)
- SLC5A3 (solute carrier family 5 member 3)
- SLC10A3 (solute carrier family 10 member 3)
- SYK (spleen associated tyrosine kinase)
- APOE (apolipoprotein E)
- FLVCR2 (FLVCR heme transporter 2)
- APOB (apolipoprotein B)
- TPCN2 (two pore segment channel 2)
- AQP2 (aquaporin 2)
- ABCG5 (ATP binding cassette subfamily G member 5)
- TSPO2 (translocator protein 2)
- AQP1 (aquaporin 1)
- PPP1R1B (protein phosphatase 1 regulatory inhibitor subunit 1B)
- ARV1 (ARV1 homolog, fatty acid homeostasis modulator)
- LDLR (low density lipoprotein receptor)
- SLC5A11 (solute carrier family 5 member 11)
- MAPK15 (mitogen-activated protein kinase 15)
- APOC3 (apolipoprotein C3)
- SLC51B (SLC51 subunit beta)
- AQP3 (aquaporin 3)
- FLVCR1 (FLVCR choline and heme transporter 1)
- WNK4 (WNK lysine deficient protein kinase 4)
- SLC16A3 (solute carrier family 16 member 3)
- CES1 (carboxylesterase 1)
- LCAT (lecithin-cholesterol acyltransferase)
- ABCG1 (ATP binding cassette subfamily G member 1)
- DCTN1 (dynactin subunit 1)
- VPS4A (vacuolar protein sorting 4 homolog A)
- GRAMD1B (GRAM domain containing 1B)
- APOA5 (apolipoprotein A5)
- VAPB (VAMP associated protein B and C)
- SLC22A2 (solute carrier family 22 member 2)
- STARD4 (StAR related lipid transfer domain containing 4)
- SOAT1 (sterol O-acyltransferase 1)
- VPS54 (VPS54 subunit of GARP complex)
- SLC16A7 (solute carrier family 16 member 7)
- ABCA7 (ATP binding cassette subfamily A member 7)
- STRA6 (signaling receptor and transporter of retinol STRA6)
- RILP (Rab interacting lysosomal protein)
- SLC6A3 (solute carrier family 6 member 3)
- GRAMD1C (GRAM domain containing 1C)
- ABCC11 (ATP binding cassette subfamily C member 11)
- STARD3NL (STARD3 N-terminal like)
- KCNQ1 (potassium voltage-gated channel subfamily Q member 1)
- SLC18B1 (solute carrier family 18 member B1)
- RBP4 (retinol binding protein 4)
- TMEM245 (transmembrane protein 245)
- SLC6A4 (solute carrier family 6 member 4)
- LOC100156854 (monocarboxylate transporter 1)
- SLC22A1 (solute carrier family 22 member 1)
- SLC10A6 (solute carrier family 10 member 6)
- ABCA5 (ATP binding cassette subfamily A member 5)
- SOAT2 (sterol O-acyltransferase 2)
- ABCA1 (ATP binding cassette subfamily A member 1)
- SLC18A3 (solute carrier family 18 member A3)
- TSPO (translocator protein)
- SLC49A4 (solute carrier family 49 member 4)
- VPS53 (VPS53 subunit of GARP complex)
- AQP11 (aquaporin 11)
- FCER1G (Fc epsilon receptor Ig)
- SLC10A2 (solute carrier family 10 member 2)
- LIPG (lipase G, endothelial type)
- OSBPL1A (oxysterol binding protein like 1A)
- STARD5 (StAR related lipid transfer domain containing 5)
- MTTP (microsomal triglyceride transfer protein)
- SLC29A4 (solute carrier family 29 member 4)
- NPC2 (NPC intracellular cholesterol transporter 2)
- RAB11A (RAB11A, member RAS oncogene family)
- NPC1 (NPC intracellular cholesterol transporter 1)
- POMC (proopiomelanocortin)
- SERAC1 (serine active site containing 1)
- STAR (steroidogenic acute regulatory protein)
- LOC102168060
- RALBP1 (ralA binding protein 1)
- SLC19A3 (solute carrier family 19 member 3)
- SLC5A12 (solute carrier family 5 member 12)
- APOM (apolipoprotein M)
- SLC5A8 (solute carrier family 5 member 8)
- TSKU (tsukushi, small leucine rich proteoglycan)
- SLC10A1 (solute carrier family 10 member 1)
- SLC44A2 (solute carrier family 44 member 2)
- SLCO1C1 (solute carrier organic anion transporter family member 1C1)
- APOA4 (apolipoprotein A4)
- SLC10A4 (solute carrier family 10 member 4)
- SLC6A2 (solute carrier family 6 member 2)
- RELCH (RAB11 binding and LisH domain, coiled-coil and HEAT repeat containing)
- ABCD3 (ATP binding cassette subfamily D member 3)
- OSBP (oxysterol binding protein)
- SLC2A13 (solute carrier family 2 member 13)
- LDLRAP1 (low density lipoprotein receptor adaptor protein 1)
- VPS51 (VPS51 subunit of GARP complex)
- MSR1 (macrophage scavenger receptor 1)
- SLC19A2 (solute carrier family 19 member 2)
- PIP4K2A (phosphatidylinositol-5-phosphate 4-kinase type 2 alpha)
- NPC1L1 (NPC1 like intracellular cholesterol transporter 1)

GO term: organic hydroxy compound transport
The directed movement of an organic hydroxy compound (organic alcohol) into, out of or within a cell, or between cells, by means of some agent such as a transporter or pore. An organic hydroxy compound is an organic compound having at least one hydroxy group attached to a carbon atom.
Identifier: GO:0015850
Synonyms: organic alcohol transport
Parent terms: is a transport
Child terms with annotated genes: serotonin secretion (3); bile acid and bile salt transport (12); lactate transport (5); polyol transmembrane transport (5); myo-inositol transport (3); sterol transport (52); pyridoxine transport (3); ethanolamine transport (3); retinol transport (3); aldosterone secretion (1); corticosterone secretion (1); cortisol secretion (1); serotonin uptake (9); catecholamine uptake (7); doxorubicin transport (1)
